HSPA13 (Homo sapiens): relations recorded in curated interaction databases

HSPA13 interacts with AHCY (IntAct) [PMID 35914814]; APOM (BioGRID) [PMID 33961781]; APP (IntAct/BioGRID) [PMID 33957083, 35914814]; ARHGAP5 (IntAct) [PMID 35914814]; B4GALT5 (IntAct/BioGRID) [PMID 28514442, 33961781]; BAG6 (BioGRID) [PMID 21988832]; BCAP31 (BioGRID) [PMID 33957083]; CALR (BioGRID) [PMID 33957083]; CALU (BioGRID) [PMID 33957083]; CAMLG (IntAct) [PMID 35914814]; CAND1 (IntAct) [PMID 35914814]; CANX (BioGRID) [PMID 33957083, 35271311]; CBLN4 (BioGRID) [PMID 33961781]; CEACAM21 (BioGRID) [PMID 26186194, 33961781]; CER1 (BioGRID) [PMID 33961781]; CFC1 (BioGRID) [PMID 33961781]; CGREF1 (BioGRID) [PMID 33961781]; CHMP3 (IntAct) [PMID 35914814]; CKAP4 (BioGRID) [PMID 33957083]; CKAP5 (IntAct) [PMID 35914814]; CLU (IntAct) [PMID 35914814]; COLGALT1 (BioGRID) [PMID 33957083]; CORT (BioGRID) [PMID 33961781]; CRYGA (BioGRID) [PMID 32296183]; CST5 (BioGRID) [PMID 33961781].
HSPA13 interacts with CST8 (BioGRID) [PMID 33961781]; CTNNA1 (IntAct) [PMID 35914814]; DDOST (BioGRID) [PMID 33957083]; DHX30 (IntAct) [PMID 35914814]; DHX35 (IntAct) [PMID 35914814]; DKKL1 (IntAct/BioGRID) [PMID 28514442, 33961781]; DNM1 (IntAct) [PMID 35914814]; DNM3 (IntAct) [PMID 35914814]; EDDM3A (BioGRID) [PMID 33961781]; EMC1 (BioGRID) [PMID 33957083]; ERP29 (BioGRID) [PMID 33957083]; FAM20C (BioGRID) [PMID 32149426]; FBXO6 (IntAct/BioGRID) [PMID 26186194, 28514442, 33961781]; FRY (IntAct) [PMID 35914814]; GANAB (BioGRID) [PMID 33957083]; GGH (BioGRID) [PMID 33961781]; GIT1 (IntAct) [PMID 35914814]; GPX7 (BioGRID) [PMID 33961781]; GRAMD1A (BioGRID) [PMID 33957083]; GXYLT1 (BioGRID) [PMID 33961781]; HNF4A (BIND) [PMID 14988562]; HSP90B1 (IntAct/BioGRID) [PMID 33957083, 35914814]; HSPH1 (IntAct) [PMID 35914814]; HYOU1 (BioGRID) [PMID 33957083]; IL5RA (BioGRID) [PMID 33961781].
HSPA13 interacts with ITFG1 (BioGRID) [PMID 25437307]; KCNK1 (BioGRID) [PMID 33961781]; KIAA0319L (IntAct) [PMID 35914814]; LIPG (BioGRID) [PMID 33961781]; LMAN1 (BioGRID) [PMID 33957083]; LRBA (IntAct) [PMID 35914814]; LRRC59 (BioGRID) [PMID 34079125]; LRRN4CL (BioGRID) [PMID 33961781]; MANEA (BioGRID) [PMID 33961781]; MIA3 (BioGRID) [PMID 33957083]; MVP (IntAct) [PMID 35914814]; NCR3 (BioGRID) [PMID 33961781]; NUCB2 (BioGRID) [PMID 33957083]; NUP210 (BioGRID) [PMID 33957083]; NXPH2 (BioGRID) [PMID 33961781]; OGT (BioGRID) [PMID 32994395]; P4HB (BioGRID) [PMID 33957083]; PCBP1 (IntAct) [PMID 35914814]; PDGFRA (BioGRID) [PMID 33961781]; PDIA3 (BioGRID) [PMID 33957083]; PDIA4 (BioGRID) [PMID 33957083]; PDIA6 (BioGRID) [PMID 33957083]; PLD4 (BioGRID) [PMID 35007762]; PLOD1 (BioGRID) [PMID 33957083]; PLXNB3 (IntAct) [PMID 35914814].
HSPA13 interacts with POLE4 (IntAct/BioGRID) [PMID 21900206, 35914814]; PPIB (BioGRID) [PMID 33957083]; PPP4R3B (IntAct) [PMID 35914814]; PRG2 (BioGRID) [PMID 33961781]; PRKCSH (BioGRID) [PMID 33957083]; PRKN (BioGRID) [PMID 35256949, 35509820]; PRSS22 (BioGRID) [PMID 33961781]; PSAP (IntAct) [PMID 35914814]; PTGES2 (IntAct) [PMID 35914814]; PTK2 (IntAct) [PMID 35914814]; RALBP1 (IntAct) [PMID 35914814]; RMI1 (IntAct/BioGRID) [PMID 21900206]; RPTOR (BioGRID) [PMID 25940091]; RYK (BioGRID) [PMID 33961781]; SEC61B (BioGRID) [PMID 34079125, 35271311]; SERPINA10 (BioGRID) [PMID 33961781]; SGCA (BioGRID) [PMID 33961781]; SGTA (IntAct/BioGRID) [PMID 21516116, 25416956, 32296183]; SGTB (IntAct/BioGRID) [PMID 32296183, 35914814]; SSR1 (IntAct/BioGRID) [PMID 21900206]; ST18 (IntAct) [PMID 35914814]; ST8SIA2 (BioGRID) [PMID 33961781]; SYNE3 (BioGRID) [PMID 34079125]; TANK (IntAct/BioGRID) [PMID 30561431]; TGOLN2 (BioGRID) [PMID 35696571].
HSPA13 interacts with TLN2 (IntAct) [PMID 35914814]; TM2D3 (BioGRID) [PMID 33961781]; TMED10 (BioGRID) [PMID 33957083]; TMEM106B (BioGRID) [PMID 33545068]; TNF (IntAct/BioGRID) [PMID 26186194, 28514442, 33961781]; TOR1AIP1 (BioGRID) [PMID 33961781]; TRIM67 (BioGRID) [PMID 36215168]; TXNDC5 (BioGRID) [PMID 33957083]; TXNIP (BioGRID) [PMID 27437069]; UBQLN1 (IntAct/BioGRID/HPRD) [PMID 16189514, 21988832, 25416956, 32296183, 35914814]; UBQLN2 (IntAct/BioGRID/HPRD) [PMID 10675567, 30442662, 32296183, 35914814]; UBQLN4 (IntAct/BioGRID/HPRD) [PMID 16713569, 35914814]; UBR4 (IntAct) [PMID 35914814]; UGGT1 (BioGRID) [PMID 33957083]; VAPA (BioGRID) [PMID 34079125]; WDR3 (IntAct) [PMID 35914814]; XPOT (IntAct) [PMID 35914814].